Organism: Saccharomyces cerevisiae S288C
Source: Gene Ontology annotations
Aspect: molecular function
Evidence codes: IDA direct assay; IMP mutant phenotype

Genes annotated directly (1):
- PAA1 (polyamine acetyltransferase): enables, IDA PMID:15723835; IMP PMID:15723835

GO term: diamine N-acetyltransferase activity
Catalysis of the reaction: an alkane-alpha,omega-diamine + acetyl-CoA = an N-acetylalkane-alpha,omega-diamine + CoA + H+.
Identifier: GO:0004145
Synonyms: diamine acetyltransferase activity
Parent terms: is a N-acetyltransferase activity
